Set: Myopia 6
Species: Homo sapiens
Database: Enrichr library Rare Diseases GeneRIF Gene Lists
Set type: genes associated with a disease
Resource: https://www.ncbi.nlm.nih.gov/gene/about-generif

Genes (131):
FMOD, PTPRR, TNFRSF13B, OPN1LW, ALDH1A1, WNT7B, BICC1, ZNF469, PLOD1, TGFBR3, CCDC190, APLP2, TIMP1, RPGR, COL2A1, MYP15, IGF1, ACAN, MYP3, CTNND2, LOX, SRD5A3, PAX6, BSG, CFH,
LUM, CHRM3, TIMP3, RHO, RASGRF1, RBP3, MFAP4, COL11A1, MIR100HG, GRK1, CFAP410, ABCA1, PDGFRA, SIX1, MTOR, TULP1, HTRA1, FOXC2, RP2, EPYC, MYP2, TIMP2, ALDH1A2, PITX2, TGIF1,
MMP9, PRX, IGFBP4, BMP4, MYP10, TGFB2, RP1, FGF10, F13A1, CRYAB, RBFOX1, COL1A1, TRPM1, SERPINF1, FGF2, GNB3, VDR, SLC24A1, CDC7, CBS, PDE6C, VPS13B, MYOC, ALDH1A3, FBLN1,
ADAMTS18, ADAMTSL4, CFI, TAFA1, CACNA1F, MTHFR, CFAP418, PMM2, ZBTB14, BDNF, FGFR2, GCH1, MMP2, PPFIA2, ZNF644, MMP3, POLR3A, P3H2, NYX, ATOH7, MET, GJA8, PRDM5, ZEB2, COL18A1,
MYP1, EXOSC2, CRYBA4, OPTC, BMP2K, MIR328, SOD1, TGFB1, QARS, SCO2, SLITRK6, GRM6, CRYAA, PDE6B, MMP1, BLID, GC, CDKN2B, CMPK1, POLR3B, TTR, MYP12, IGFBP3, FBN1, GPR179,
CRTAC1, ARMS2, BLTP3B, HGF, DCN, CHRM1
